periventricular nodular heterotopia
Saccharomyces cerevisiae S288C, Alliance of Genome Resources disease annotations

A congenital nervous system abnormality characterized by non proper migration of neurons during the early development of the fetal brain.

Identifier: DOID:0050454
Synonyms: bilateral periventricular nodular heterotopia; BPNH; familial nodular heterotopia; familial nodular heterotopias; NHBP; Periventricular Heterotopia
Parent terms: is a congenital nervous system abnormality; is a Malformations of Cortical Development, Group II
Child terms with annotated genes: periventricular nodular heterotopia 8 (2); periventricular nodular heterotopia 7 (1)
Evidence codes: IEA electronic annotation

Associated genes (1):
- SEC7 (Arf family guanine nucleotide exchange factor SEC7): implicated via orthology, IEA based on ARFGEF2 (Hsa)

Further genes annotated to more specific terms (3):
- ARF1 (Arf family GTPase ARF1)
- ARF2 (Arf family GTPase ARF2)
- RSP5 (NEDD4 family E3 ubiquitin-protein ligase)
